Organism: Homo sapiens
Source: Gene Ontology annotations
Aspect: molecular function
Evidence codes: IDA direct assay; IEA electronic annotation; ISS sequence or structural similarity

Genes annotated directly (5):
- MBOAT1: enables, ISS; IEA
- LPCAT4 (lysophosphatidylcholine acyltransferase 4): enables, IDA PMID:18458083; IEA
- AGPAT5: enables, IEA
- MBOAT2: enables, IDA PMID:18772128; IEA
- LPCAT3 (lysophosphatidylcholine acyltransferase 3): enables, IDA PMID:18772128; IDA PMID:18782225; ISS; IEA

GO term: 1-acylglycerophosphoethanolamine O-acyltransferase activity
Catalysis of the reaction: a 1-acyl-sn-glycero-3-phosphoethanolamine + an acyl-CoA = a 1,2-diacyl-sn-glycero-3-phosphoethanolamine + CoA.
Identifier: GO:0106262
Parent terms: is a acyltransferase activity, transferring groups other than amino-acyl groups
